Set: TG(20:3(5Z,8Z,11Z)/22:2(13Z,16Z)/18:3(9Z,12Z,15Z))
Species: Homo sapiens
Database: Harmonizome dataset HMDB Metabolites of Enzymes
Link: http://www.hmdb.ca/metabolites/HMDB51240
Set type: metabolite
Association: protein-metabolite associations by manual literature curation
Measurement: association by literature curation

Genes (34):
- MOGAT2 (monoacylglycerol O-acyltransferase 2)
- PNLIPRP2 (pancreatic lipase related protein 2 (gene/pseudogene))
- SLC27A1 (solute carrier family 27 member 1)
- APOA5 (apolipoprotein A5)
- LIPA (lipase A, lysosomal acid type)
- LIPF (lipase F, gastric type)
- DGAT1 (diacylglycerol O-acyltransferase 1)
- LIPC (lipase C, hepatic type)
- CPT1B (carnitine palmitoyltransferase 1B)
- APOE (apolipoprotein E)
- PNLIP (pancreatic lipase)
- MOGAT3 (monoacylglycerol O-acyltransferase 3)
- PLB1 (phospholipase B1)
- P4HB (prolyl 4-hydroxylase subunit beta)
- DGAT2 (diacylglycerol O-acyltransferase 2)
- MTTP (microsomal triglyceride transfer protein)
- CD36 (CD36 molecule (CD36 blood group))
- LIPG (lipase G, endothelial type)
- APOA1 (apolipoprotein A1)
- CPT2 (carnitine palmitoyltransferase 2)
- PNPLA3 (patatin like domain 3, 1-acylglycerol-3-phosphate O-acyltransferase)
- CES1 (carboxylesterase 1)
- LIPE (lipase E, hormone sensitive type)
- PNLIPRP1 (pancreatic lipase related protein 1)
- APOA4 (apolipoprotein A4)
- MGLL (monoglyceride lipase)
- LPL (lipoprotein lipase)
- MOGAT1 (monoacylglycerol O-acyltransferase 1)
- APOC3 (apolipoprotein C3)
- PNPLA4 (patatin like domain 4, phospholipase and triacylglycerol lipase)
- APOB (apolipoprotein B)
- CETP (cholesteryl ester transfer protein)
- CPT1A (carnitine palmitoyltransferase 1A)
- CEL (carboxyl ester lipase)
